GO term: negative regulation of B cell receptor signaling pathway
Species: Mus musculus
Database: Gene Ontology annotations
Description: Any process that stops, prevents, or reduces the frequency, rate or extent of signaling pathways initiated by the cross-linking of an antigen receptor on a B cell.
Identifier: GO:0050859
Synonyms: down regulation of B cell receptor signaling pathway; down-regulation of B cell receptor signaling pathway; downregulation of B cell receptor signaling pathway; negative regulation of B cell receptor signalling pathway; negative regulation of B lymphocyte receptor signaling pathway; negative regulation of B lymphocyte receptor signalling pathway
Parent terms: is a regulation of B cell receptor signaling pathway; is a negative regulation of antigen receptor-mediated signaling pathway
Regulates: negatively regulates B cell receptor signaling pathway
Aspect: biological process
Evidence codes: IBA biological aspect of ancestor; IDA direct assay; IEA electronic annotation; IGI genetic interaction; IMP mutant phenotype; ISO sequence orthology

Genes annotated directly (10):
- Plcl2 (phospholipase C-like 2): acts upstream of or within, IMP PMID:14517301
- Cd72 (CD72 antigen): acts upstream of or within, ISO | involved in, IBA; IEA; ISO
- Cd300a (CD300A molecule): involved in, ISO
- Lpxn (leupaxin): involved in, IDA PMID:17640867; IBA; IEA; ISO
- Ptpn6 (protein tyrosine phosphatase, non-receptor type 6): involved in, IEA; ISO
- Fcrl5 (Fc receptor-like 5): acts upstream of or within, IDA (negatively regulates B cell receptor signaling pathway) PMID:23509253; IGI with Ptpn6 (negatively regulates B cell receptor signaling pathway) PMID:23509253; IGI with Lyn (negatively regulates B cell receptor signaling pathway) PMID:23509253
- Gps2 (G protein pathway suppressor 2): involved in, IMP PMID:28039360
- Cd22 (CD22 antigen): involved in, IBA; IEA; ISO
- Cd5 (CD5 antigen): involved in, IEA; ISO
- Lyn (Lyn proto-oncogene, Src family tyrosine kinase): acts upstream of or within, ISO | involved in, ISO
